Phenotype: decreased ornithine carbamoyltransferase activity
Species: Mus musculus
Database: Mouse Genome Informatics, Mammalian Phenotype annotations of single-gene genotypes
Description: reduced ability to catalyze the reaction: carbamoyl phosphate + L-ornithine = phosphate + L-citrulline
Identifier: MP:0011588
Synonyms: decreased carbamoyl-phosphate:L-ornithine carbamoyltransferase activity; decreased carbamylphosphate-ornithine transcarbamylase activity; decreased citrulline phosphorylase activity; decreased L-ornithine carbamoyltransferase activity; decreased L-ornithine carbamyltransferase activity; decreased L-ornithine transcarbamylase activity
Parent terms: is a abnormal ornithine carbamoyltransferase activity

Genes whose perturbation gives this phenotype (1):
- Otc (ornithine transcarbamylase): Otc<spf-ash>/Y PMID:6623083; Otc<spf>/Otc<+> PMID:3981356; Otc<spf>/Y PMID:7707692; 2 more
